abnormal b cell number
Mus musculus (genes given as human orthologs), Harmonizome dataset MPO Gene-Phenotype Associations

deviation from the normal count of cells that are formed in the bone marrow, migrate to the peripheral lymphatic system, and mature into plasma cells or memory cells; these cells are involved in humoral immunity (Mammalian Phenotype Ontology, MP_0002458)

Link: http://www.informatics.jax.org/searches/Phat.cgi?id=MP:0002458
Set type: phenotype
Association: gene-phenotype associations from phenotyping studies of knockout mice
Measurement: association by various assays depending on phenotype

Genes (394):
ABCG1, ABL1, ACKR3, ACSL3, AFF1, AICDA, AIRE, AKAP13, AKAP9, AMPD3, APEX2, APOE, AR, ARHGDIB, ARHGEF1, ARHGEF4, ARHGEF6, ARID3A, ARID4A, ASXL1, ATM, ATP11C, AVPR1A, B3GNT5, BACH2,
BAD, BANK1, BATF, BAX, BCL10, BCL11A, BCL2, BCL2L11, BCL3, BCL6, BCLAF1, BIRC3, BLNK, BMAL1, BMF, BST1, BTK, C1orf198, CARD11, CBFA2T3, CCDC171, CCND3, CCR2, CCR6, CD19,
CD22, CD274, CD36, CD4, CD40, CD5, CD69, CD72, CD74, CD79A, CD79B, CD81, CD84, CDH17, CDKN1A, CDKN2B, CDKN2C, CDS2, CEBPE, CHRNA9, CHRNB2, CHST1, CLEC10A, CLK1, COL10A1,
COMMD3-BMI1, CORO1A, CR2, CREBBP, CRLF2, CSF1, CTCF, CUX1, CXCL12, CXCR2, CXCR4, CXCR5, CYCS, CYLD, DAPP1, DCK, DCLRE1C, DEF6, DGKZ, DKC1, DLK1, DLL1, DOCK2, DOCK8, DTX1,
EBF1, EEF1A2, ELF4, ELMOD1, EP300, EPS15, ERG, ESR1, ESR2, ETS1, EWSR1, F3, FAS, FASLG, FBN1, FCGR2B, FCMR, FES, FLI1, FLT3, FLT3LG, FNIP1, FOS, FOXN1, FOXP1,
FSHR, FUS, FZD9, GALNT1, GALR2, GAPT, GCNT2, GFI1, GIMAP1-GIMAP5, GIT2, GNRH1, GON4L, GPR183, H2AX, HAX1, HCLS1, HELLS, HLA-DQB1, HPRT1, HSD17B11, HTRA2, ICOS, ID3, IFNB1, IGHD,
IGHG1, IGHM, IGKC, IGLC1, IGLL1, IKBKG, IKZF1, IKZF3, IL10, IL2, IL21, IL2RB, IL2RG, IL5RA, IL6ST, IL7, IL7R, INPP5D, IRF2, IRF4, IRF8, ITFG2, ITGA4, ITGAL, ITGB2,
ITGB7, ITK, JAK1, JAK3, JCHAIN, KAT6A, KIT, KL, KLHL6, KLRK1, KMT2A, KMT2E, KPTN, LAIR1, LAT, LBR, LCN2, LIG4, LILRB3, LILRB4, LNX1, LRMDA, LTA, LTB, LTBR,
LYL1, LYN, MADCAM1, MALT1, MAML1, MAP3K14, MARK2, MCF2L, MCPH1, MDM2, MED18, MEFV, MINDY1, MIR150, MIR155, MIR210, MPZL2, MRAS, MS4A1, MSH2, MSI2, MTOR, MTSS1, MYB, MYBL1,
MYC, MYL12A, MYO1G, MYSM1, MYT1L, NBN, NCKAP1L, NCOA3, NEDD4, NEDD9, NF1, NFATC2, NFKB1, NFKB2, NFKBIA, NFKBIB, NFKBID, NKX2-3, NLRP6, NOTCH2, NPY1R, NR1D2, NR3C1, NUP98, OTUD7B,
PARL, PARP14, PARVB, PAX5, PBX1, PDCD1, PEDS1, PEX3, PFDN1, PGM3, PIK3AP1, PIK3C2A, PIK3CD, PIK3R1, PKN1, PLCD1, PLCG2, PLCL2, PNP, POLB, POLM, POU1F1, POU2AF1, POU2F2, PRDM1,
PRKCB, PRKCD, PRKCH, PRKCZ, PRKDC, PTPN2, PTPN22, PTPN6, PTPRC, PTPRJ, RAD50, RAG1, RAG2, RASA3, RASGRP1, RASGRP3, RASSF2, RASSF5, REL, RELA, RELB, RGS1, RGS13, RGS3, RHBDF2,
RIC1, RNASE10, RNF8, RPL22, RRAS, RRAS2, RUNX2, S1PR1, S1PR2, SAMSN1, SASH3, SCARF1, SCMH1, SEMA4D, SEPTIN8, SERPINI2, SFN, SGPL1, SH2B2, SH2B3, SH2D1A, SH2D3C, SH3BP2, SHARPIN, SHCBP1,
SIAE, SIGLEC1, SIGLEC10, SLCO1A2, SMARCAL1, SOCS1, SOX4, SPHK1, SPHK2, SPI1, SPNS2, SPPL2A, SPTA1, SSBP2, ST6GAL1, STK4, SYK, SYTL1, TANK, TCF12, TCF3, TCF7, TCIRG1, TET2, TGFBI,
THEMIS, TIPE2, TLR7, TLR8, TMC6, TNF, TNFAIP3, TNFRSF11A, TNFRSF11B, TNFRSF13B, TNFRSF13C, TNFRSF17, TNFSF11, TNFSF13B, TNFSF15, TNIP1, TOM1L2, TP53BP1, TRAF2, TRAF3, TRAF3IP2, TRAF6, TRIB2, TSHR, TWSG1,
TYROBP, UNC93B1, URI1, VAV1, VAV2, VCAM1, VCF1, VPREB1, WAS, WDR37, XRCC6, ZAP70, ZBTB1, ZBTB7A, ZC3H12A, ZC3HC1, ZEB1, ZNF318, ZNF335
